Organism: Homo sapiens
Source: Gene Ontology annotations
Aspect: biological process
Evidence codes: IEA electronic annotation

Genes annotated directly (1):
- GUK1 (guanylate kinase 1): involved in, IEA

Further genes annotated to more specific terms (1):
SAMHD1

GO term: dATP metabolic process
The chemical reactions and pathways involving dATP, deoxyadenosine triphosphate (2'-deoxyadenosine 5'-triphosphate).
Identifier: GO:0046060
Synonyms: dATP metabolism
Parent terms: is a purine deoxyribonucleotide metabolic process; is a deoxyribonucleoside triphosphate metabolic process; is a purine deoxyribonucleoside triphosphate metabolic process
Child terms with annotated genes: dATP catabolic process (1)
